positive regulation of intestinal cholesterol absorption
Rattus norvegicus, Gene Ontology annotations

Any process that activates or increases the frequency, rate or extent of uptake of cholesterol into the blood by absorption from the intestine.

Identifier: GO:0045797
Synonyms: up regulation of cholesterol absorption; up-regulation of cholesterol absorption; upregulation of cholesterol absorption
Parent terms: is a regulation of intestinal cholesterol absorption; is a positive regulation of intestinal lipid absorption
Regulates: positively regulates intestinal cholesterol absorption
Aspect: biological process
Evidence codes: ISO sequence orthology; ISS sequence or structural similarity

Genes annotated directly (4):
- Cyp8b1 (cytochrome P450 family 8 subfamily B member 1): involved in, ISO
- Lpcat3 (lysophosphatidylcholine acyltransferase 3): involved in, ISS; ISO
- Soat2 (sterol O-acyltransferase 2): involved in, ISO
- Enpp7 (ectonucleotide pyrophosphatase/phosphodiesterase 7): involved in, ISS; ISO
